increased trabecular bone mass
Mus musculus, Mouse Genome Informatics, Mammalian Phenotype annotations of single-gene genotypes

greater total amount of trabecular bone tissue contained in the skeleton

Identifier: MP:0010872
Synonyms: increased cancellous bone mass; increased spongy bone mass; increased spongy spongiosa mass; increased spongy substance mass; increased substantia trabecularis mass
Parent terms: is a increased bone mass; is a abnormal trabecular bone mass

Genes whose perturbation gives this phenotype (26):
- Csf1 (colony stimulating factor 1 (macrophage)): Csf1<tm1.2Sabw>/Csf1<tm1.2Sabw> PMID:21958845
- Ctsk (cathepsin K): Ctsk<tm1Mbs>/Ctsk<tm1Mbs> PMID:16753017
- Dcstamp (dendrocyte expressed seven transmembrane protein): Dcstamp<tm1Suda>/Dcstamp<tm1Suda> PMID:16061724
- Fndc5 (fibronectin type III domain containing 5): Fndc5<tm1.1Brsp>/Fndc5<tm1.1Brsp> PMID:30550785
- Gab2 (growth factor receptor bound protein 2-associated protein 2): Gab2<tm1Pngr>/Gab2<tm1Pngr> PMID:15750601
- Gsk3b (glycogen synthase kinase 3 beta): Gsk3b<tm1Jrw>/Gsk3b<+> PMID:17786208
- Lgals3 (lectin, galactose binding, soluble 3): Lgals3<em1Vari>/Lgals3<em1Vari> PMID:36062328
- Ltbp3 (latent transforming growth factor beta binding protein 3): Ltbp3<tm1Bdvc>/Ltbp3<tm1Bdvc> PMID:11790802
- Mmp13 (matrix metallopeptidase 13): Mmp13<tm1Smk>/Mmp13<tm1Smk> PMID:15563592
- Npffr2 (neuropeptide FF receptor 2): Npffr2<tm1.1Hhzg>/Npffr2<tm1.1Hhzg> PMID:30413707
- Pcdh7 (protocadherin 7): Pcdh7<em1Ywc>/Pcdh7<em1Ywc> PMID:32635982
- Plekhm1 (pleckstrin homology and RUN domain containing M1): Plekhm1<tm1.2Hzhao>/Plekhm1<tm1.2Hzhao> PMID:27777970
- Plxna1 (plexin A1): Plxna1<tm1Kik>/Plxna1<tm1Kik> PMID:16715077
- Pparg (peroxisome proliferator activated receptor gamma): Pparg<tm1Tka>/Pparg<+> PMID:15067317
- Rin3 (Ras and Rab interactor 3): Rin3<tm1.1(KOMP)Vlcg>/Rin3<tm1.1(KOMP)Vlcg> PMID:33725152
- Sfrp4 (secreted frizzled-related protein 4): Sfrp4<tm1Maki>/Sfrp4<tm1Maki> PMID:27117872
- Siglec15 (sialic acid binding Ig-like lectin 15): Siglec15<tm1Yohi>/Siglec15<tm1Yohi> PMID:23238125
- Smurf1 (SMAD specific E3 ubiquitin protein ligase 1): Smurf1<tm1Yez>/Smurf1<tm1Yez> PMID:15820682
- Sost (sclerostin): Sost<tm1Paz>/Sost<tm1Paz> PMID:24225945
- Spon1 (spondin 1, (f-spondin) extracellular matrix protein): Spon1<tm1Gdpa>/Spon1<tm1Gdpa> PMID:24875054
- Src (src proto-oncogene, non-receptor tyrosine kinase): Src<tm1Sor>/Src<tm1Sor> PMID:1997203
- Tcirg1 (T cell, immune regulator 1, ATPase, H+ transporting, lysosomal V0 protein A3): Tcirg1<M1Jeau>/Tcirg1<+> PMID:21305608
- Tm4sf19 (transmembrane 4 L six family member 19): Tm4sf19<em1Sjkm>/Tm4sf19<em1Sjkm> PMID:38016540; Tm4sf19<em2Sjkm>/Tm4sf19<em2Sjkm> PMID:38016540
- Tob1 (transducer of ErbB-2.1): Tob1<tm1Tya>/Tob1<tm1Tya> PMID:11163184
- Tyrobp (TYRO protein tyrosine kinase binding protein): Tyrobp<tm1Ttk>/Tyrobp<tm1Ttk> PMID:12569157
- Zfp467 (zinc finger protein 467): Zfp467<tm1.1(KOMP)Vlcg>/Zfp467<tm1.1(KOMP)Vlcg> PMID:33359894
